Set: positive regulation of neutrophil migration
Species: Homo sapiens
Database: Harmonizome dataset GO Biological Process Annotations 2025
Description: Any process that activates or increases the frequency, rate or extent of neutrophil migration. (Gene Ontology, GO_1902624)
Link: http://amigo.geneontology.org/amigo/term/GO:1902624
Set type: biological process
Association: gene-biological process associations from curated gene annotations
Measurement: association by literature curation

Genes (26):
CCL21, CAMK1D, RTN4, RNASE1, DAPK2, FUT4, FUT7, DNM1L, XG, CD99, MCU, CD74, RIPOR2, MOSPD2, CXCL8, ADAM8, XCL1, CCR7, CCL19, C1QBP, TIRAP, RAC2, NCKAP1L, THBS4, MDK,
PERP
